Organism: Rattus norvegicus
Source: miRDB v6.0
Method: targets predicted by MirTarget, scored from 50 to 100; a score above 80 is most likely real

Predicted targets, score 80 to 90 (14):
Arln, Bcl11b, Btaf1, Camlg, Cblb, Efcab14, Inhbb, Khdrbs2, Med8, Ptges3, Rab7a, Slc25a35, Trdn, Usp46

Predicted targets, score 90 to 100 (3):
- Rtkn2 (rhotekin 2)
- Slitrk6 (SLIT and NTRK-like family, member 6)
- Smad4 (SMAD family member 4)

microRNA: rno-miR-652-5p
